Organism: Homo sapiens
Source: Harmonizome
Gene-disease associations sourced from curated repositories, GWAS catalogues, animal models and the scientific literature

Heterozygous Protein C Deficiency: PROC
Synovioma, Benign: CSF1, CSF1R
Congenital Defect Of The Pericardium: GATA6
Syphilis Infection: EXTL3
Lung Cancer, Somatic: GSTK1, HPGDS, SLCO6A1
Septate Vagina: BCOR, DHCR7, GATA3, INTU, MNX1, UBR1
  The presence of a vaginal septum, thereby creating a vaginal duplication. The septum is longitudinal in the majority of cases. (Human Phenotype Ontology, HP_0001153)
Breast Liposarcoma: CD36
Primary Malignant Neoplasm Of Endometrium: RPSA
Giant Cell Astrocytoma: TSC1, TSC2
Diffuse Skin Atrophy: FERMT1, GSN, LEMD3
5,10-Methylenetetrahydrofolate Reductase Deficiency: ACE, F2, F5, MEST, MTHFR
Cerebellar Ischaemia: ATXN3, CST3, EDN1, F2
Bronchial Wall Thickening: CHI3L1, HDAC2, IL17A, IL20RA
Idiopathic Neutropenia: FAS
Irreversible Pulpitis: CALCA, COX8A, EPHA7, TNF, VEGFA
Lymphangiosarcoma: CD34, LIAS, TSC1, VEGFA
Severe T-Cell Immunodeficiency: FOXN1, FRAS1, IL10, STAT1, STIM1
Enteroviral Encephalitis: NFKB2
Abnormal Umbilical Cord: F7
Darier Disease, Segmental: ATP2A2
Dilated Cardiomyopathy Secondary To Metabolic Disorder: ARL2, PPARA, TUFM
Extraocular Muscle Paresis: CAV3, TYMP
Basaloid Carcinoma: BRAF, CFAP97, TERT, TRAP
Lactic Acidosis: DLD, MT-ND1, PDP1, PET100, SOD2, SUCLG1
  An acquired metabolic disease that has_material_basis_in low pH in body tissues and blood accompanied by the buildup of lactate especially D-lactate. (Human Disease Ontology, DOID_3650)
Articulation Disorders: TBX1
Morgagnian Cataract: CPAMD8
Diverticulum Of Renal Calyx: EFEMP2, FBLN5
Hypocalcemic Tetany: FAM111A, GNAS, STX16, TBCE
  Hyperexcitability of the neuromuscular system related to abnormally low level of calcium in the blood, resulting in carpopedal or generalized spasms. (Human Phenotype Ontology, HP_0003472)
Granulomatous Angiitis: BRAF, CCL2, GCA, MAP2K7, MIF, TSHZ1
Membranous Conjunctivitis: PLG

Collection: DisGeNET Gene-Disease Associations
